# MP_ABNORMAL_ARTICULAR_CARTILAGE_MORPHOLOGY

Organism: Mus musculus
Source: MSigDB 2026.2.Mm, Mammalian Phenotype Ontology

any structural anomaly of the thin layer of smooth hyaline cartilage located on the joint surfaces of a bone

Members (14):
Arsb, Col11a2, Col2a1, Col9a1, Edil3, Fmod, Gdf5, Gdf6, Gusb, Hgd, Mbtps2, Mmp2, Prg4, Smad3

Exact source: MP:0006433
